Organism: Rattus norvegicus
Source: Rat Genome Database disease ontology annotations
Evidence codes: ISO sequence orthology

Genes annotated directly (4):
- Ager (advanced glycosylation end product-specific receptor): ISO PMID:21450080
- Cx3cl1 (C-X3-C motif chemokine ligand 1): ISO PMID:20669672
- Il27 (interleukin 27): disease progression, ISO PMID:27403033
- Tnf (tumor necrosis factor): ISO PMID:20669672

Further genes annotated to more specific terms (32):
- Tnfsf4 (TNF superfamily member 4)
- Cav1 (caveolin 1)
- Rfc1 (replication factor C subunit 1)
- Fbxo32 (F-box protein 32)
- Mfn1 (mitofusin 1)
- Trim63 (tripartite motif containing 63)
- Ryr1 (ryanodine receptor 1)
- Tbx4 (T-box transcription factor 4)
- Bmpr1b (bone morphogenetic protein receptor type 1B)
- Capns1 (calpain, small subunit 1)
- Fgfr2 (fibroblast growth factor receptor 2)
- Mir23a (microRNA 23a)
- Bmpr2 (bone morphogenetic protein receptor type 2)
- Kcnk3 (potassium two pore domain channel subfamily K member 3)
- Atp13a3 (ATPase 13A3)
- Adora2a (adenosine A2a receptor)
- Hdac5 (histone deacetylase 5)
- Bmpr1a (bone morphogenetic protein receptor type 1A)
- Cps1 (carbamoyl-phosphate synthase 1)
- Mfn2 (mitofusin 2)
- Hdac1 (histone deacetylase 1)
- Hdac4 (histone deacetylase 4)
- Acvrl1 (activin A receptor like type 1)
- Sox17 (SRY-box transcription factor 17)
- Smad9 (SMAD family member 9)
- Id1 (inhibitor of DNA binding 1)
- Eng (endoglin)
- Pparg (peroxisome proliferator-activated receptor gamma)
- Foxf1 (forkhead box F1)
- Cftr (CF transmembrane conductance regulator)
- Ptgis (prostaglandin I2 synthase)
- Vip (vasoactive intestinal peptide)

Disease: Cor pulmonale
A congestive heart failure that involves a failure of the right side of the heart and is characterized by an enlargement of the right ventricle of the heart as a response to increased resistance or high blood pressure in the lungs.
Identifier: DOID:8515
Synonyms: cardiopulmonary disease; pulmonary heart disease
Parent terms: is a congestive heart failure
Child terms with annotated genes: chronic pulmonary heart disease (31); acute pulmonary heart disease (1)
